microRNA set: TCF12
Species: Homo sapiens
Database: miEAA, TransmiR Transcription factors precursor

microRNAs (926):
hsa-let-7a-1, hsa-let-7a-2, hsa-let-7a-3, hsa-let-7b, hsa-let-7c, hsa-let-7d, hsa-let-7f-1, hsa-let-7g, hsa-let-7i, hsa-mir-1-1, hsa-mir-100, hsa-mir-101-1, hsa-mir-101-2, hsa-mir-10392, hsa-mir-10393, hsa-mir-10394, hsa-mir-10395, hsa-mir-10396a, hsa-mir-10397, hsa-mir-10398, hsa-mir-103a-1, hsa-mir-103a-2, hsa-mir-10400, hsa-mir-10522, hsa-mir-10523,
hsa-mir-10526, hsa-mir-106b, hsa-mir-107, hsa-mir-1180, hsa-mir-1182, hsa-mir-1183, hsa-mir-1184-1, hsa-mir-1184-2, hsa-mir-1184-3, hsa-mir-1199, hsa-mir-1200, hsa-mir-1203, hsa-mir-1204, hsa-mir-1205, hsa-mir-1206, hsa-mir-1207, hsa-mir-12114, hsa-mir-12115, hsa-mir-12117, hsa-mir-12118, hsa-mir-12119, hsa-mir-12121, hsa-mir-12122, hsa-mir-12125, hsa-mir-12127,
hsa-mir-12128, hsa-mir-12129, hsa-mir-12130, hsa-mir-12136, hsa-mir-1225, hsa-mir-1226, hsa-mir-1227, hsa-mir-1229, hsa-mir-1231, hsa-mir-1233-2, hsa-mir-1234, hsa-mir-1236, hsa-mir-1237, hsa-mir-1238, hsa-mir-124-1, hsa-mir-124-3, hsa-mir-1243, hsa-mir-1244-1, hsa-mir-1245a, hsa-mir-1245b, hsa-mir-1247, hsa-mir-1248, hsa-mir-1249, hsa-mir-1251, hsa-mir-1255a,
hsa-mir-1255b-2, hsa-mir-125b-1, hsa-mir-125b-2, hsa-mir-126, hsa-mir-1266, hsa-mir-1273h, hsa-mir-1278, hsa-mir-128-1, hsa-mir-1281, hsa-mir-1284, hsa-mir-1285-1, hsa-mir-1287, hsa-mir-1288, hsa-mir-1290, hsa-mir-1291, hsa-mir-1292, hsa-mir-1293, hsa-mir-1294, hsa-mir-1296, hsa-mir-1298, hsa-mir-1301, hsa-mir-1302-10, hsa-mir-1302-11, hsa-mir-1302-2, hsa-mir-1302-3,
hsa-mir-1302-5, hsa-mir-1302-9, hsa-mir-1303, hsa-mir-1306, hsa-mir-1307, hsa-mir-130a, hsa-mir-1322, hsa-mir-133a-2, hsa-mir-1343, hsa-mir-135b, hsa-mir-139, hsa-mir-140, hsa-mir-142, hsa-mir-143, hsa-mir-145, hsa-mir-1469, hsa-mir-146a, hsa-mir-146b, hsa-mir-1470, hsa-mir-149, hsa-mir-150, hsa-mir-151a, hsa-mir-153-1, hsa-mir-1537, hsa-mir-1538,
hsa-mir-1539, hsa-mir-155, hsa-mir-15a, hsa-mir-15b, hsa-mir-16-1, hsa-mir-16-2, hsa-mir-17, hsa-mir-181a-1, hsa-mir-181a-2, hsa-mir-181b-1, hsa-mir-181b-2, hsa-mir-181c, hsa-mir-181d, hsa-mir-1825, hsa-mir-1843, hsa-mir-185, hsa-mir-186, hsa-mir-18a, hsa-mir-1908, hsa-mir-1909, hsa-mir-190a, hsa-mir-191, hsa-mir-1910, hsa-mir-1913, hsa-mir-1914,
hsa-mir-1915, hsa-mir-193a, hsa-mir-195, hsa-mir-196b, hsa-mir-1972-1, hsa-mir-1972-2, hsa-mir-1976, hsa-mir-199a-1, hsa-mir-199a-2, hsa-mir-199b, hsa-mir-19a, hsa-mir-19b-1, hsa-mir-200a, hsa-mir-200b, hsa-mir-20a, hsa-mir-21, hsa-mir-210, hsa-mir-211, hsa-mir-2114, hsa-mir-2116, hsa-mir-2117, hsa-mir-214, hsa-mir-216a, hsa-mir-218-1, hsa-mir-218-2,
hsa-mir-219a-1, hsa-mir-219a-2, hsa-mir-22, hsa-mir-223, hsa-mir-2278, hsa-mir-2355, hsa-mir-23a, hsa-mir-23c, hsa-mir-24-2, hsa-mir-2467, hsa-mir-25, hsa-mir-26a-1, hsa-mir-26b, hsa-mir-27a, hsa-mir-28, hsa-mir-2861, hsa-mir-2909, hsa-mir-29b-2, hsa-mir-29c, hsa-mir-3064, hsa-mir-3074, hsa-mir-30a, hsa-mir-30c-1, hsa-mir-30e, hsa-mir-3115,
hsa-mir-3117, hsa-mir-3119-2, hsa-mir-3120, hsa-mir-3121, hsa-mir-3122, hsa-mir-3124, hsa-mir-3125, hsa-mir-3126, hsa-mir-3127, hsa-mir-3128, hsa-mir-3130-2, hsa-mir-3133, hsa-mir-3134, hsa-mir-3137, hsa-mir-3138, hsa-mir-3142, hsa-mir-3143, hsa-mir-3146, hsa-mir-3148, hsa-mir-3150a, hsa-mir-3150b, hsa-mir-3151, hsa-mir-3152, hsa-mir-3153, hsa-mir-3154,
hsa-mir-3155a, hsa-mir-3157, hsa-mir-3158-1, hsa-mir-3159, hsa-mir-3162, hsa-mir-3163, hsa-mir-3164, hsa-mir-3165, hsa-mir-3167, hsa-mir-3169, hsa-mir-3170, hsa-mir-3173, hsa-mir-3174, hsa-mir-3175, hsa-mir-3176, hsa-mir-3177, hsa-mir-3179-1, hsa-mir-3179-2, hsa-mir-3179-3, hsa-mir-3179-4, hsa-mir-3180-1, hsa-mir-3180-2, hsa-mir-3180-3, hsa-mir-3180-4, hsa-mir-3180-5,
hsa-mir-3181, hsa-mir-3183, hsa-mir-3184, hsa-mir-3186, hsa-mir-3188, hsa-mir-3190, hsa-mir-3191, hsa-mir-3192, hsa-mir-3193, hsa-mir-3194, hsa-mir-3196, hsa-mir-3198-1, hsa-mir-3198-2, hsa-mir-3199-2, hsa-mir-32, hsa-mir-3202-1, hsa-mir-3202-2, hsa-mir-320a, hsa-mir-320b-2, hsa-mir-320e, hsa-mir-324, hsa-mir-326, hsa-mir-335, hsa-mir-339, hsa-mir-33a,
hsa-mir-33b, hsa-mir-340, hsa-mir-342, hsa-mir-345, hsa-mir-3605, hsa-mir-3606, hsa-mir-3609, hsa-mir-3610, hsa-mir-3611, hsa-mir-3613, hsa-mir-3614, hsa-mir-3615, hsa-mir-3618, hsa-mir-3619, hsa-mir-3620, hsa-mir-3621, hsa-mir-3646, hsa-mir-3648-2, hsa-mir-3649, hsa-mir-3650, hsa-mir-3651, hsa-mir-3652, hsa-mir-3654, hsa-mir-3655, hsa-mir-3657,
hsa-mir-3658, hsa-mir-365b, hsa-mir-3660, hsa-mir-3661, hsa-mir-3668, hsa-mir-3671, hsa-mir-3675, hsa-mir-3677, hsa-mir-3678, hsa-mir-3680-1, hsa-mir-3680-2, hsa-mir-3684, hsa-mir-3686, hsa-mir-3691, hsa-mir-3692, hsa-mir-3714, hsa-mir-375, hsa-mir-378a, hsa-mir-378d-2, hsa-mir-378e, hsa-mir-378h, hsa-mir-3907, hsa-mir-3908, hsa-mir-3909, hsa-mir-3910-2,
hsa-mir-3912, hsa-mir-3913-1, hsa-mir-3917, hsa-mir-3922, hsa-mir-3926-1, hsa-mir-3926-2, hsa-mir-3934, hsa-mir-3936, hsa-mir-3939, hsa-mir-3940, hsa-mir-3941, hsa-mir-3942, hsa-mir-3944, hsa-mir-3945, hsa-mir-3960, hsa-mir-3972, hsa-mir-3978, hsa-mir-423, hsa-mir-424, hsa-mir-425, hsa-mir-4252, hsa-mir-4254, hsa-mir-4256, hsa-mir-4257, hsa-mir-4258,
hsa-mir-4259, hsa-mir-4260, hsa-mir-4263, hsa-mir-4265, hsa-mir-4270, hsa-mir-4276, hsa-mir-4279, hsa-mir-4284, hsa-mir-4285, hsa-mir-4289, hsa-mir-429, hsa-mir-4292, hsa-mir-4295, hsa-mir-4296, hsa-mir-4298, hsa-mir-4304, hsa-mir-4306, hsa-mir-4307, hsa-mir-4310, hsa-mir-4312, hsa-mir-4315-1, hsa-mir-4315-2, hsa-mir-4320, hsa-mir-4322, hsa-mir-4326,
hsa-mir-4420, hsa-mir-4422, hsa-mir-4425, hsa-mir-4426, hsa-mir-4434, hsa-mir-4435-1, hsa-mir-4435-2, hsa-mir-4436b-1, hsa-mir-4437, hsa-mir-4438, hsa-mir-4439, hsa-mir-4440, hsa-mir-4441, hsa-mir-4442, hsa-mir-4444-1, hsa-mir-4448, hsa-mir-4449, hsa-mir-4451, hsa-mir-4457, hsa-mir-4458, hsa-mir-4463, hsa-mir-4467, hsa-mir-4469, hsa-mir-4470, hsa-mir-4473,
hsa-mir-4474, hsa-mir-4476, hsa-mir-4479, hsa-mir-4480, hsa-mir-4485, hsa-mir-4487, hsa-mir-4489, hsa-mir-4492, hsa-mir-4496, hsa-mir-4498, hsa-mir-4499, hsa-mir-4503, hsa-mir-4505, hsa-mir-4506, hsa-mir-4507, hsa-mir-4508, hsa-mir-4511, hsa-mir-4512, hsa-mir-4514, hsa-mir-4515, hsa-mir-4516, hsa-mir-4517, hsa-mir-4518, hsa-mir-4519, hsa-mir-4521,
hsa-mir-4522, hsa-mir-4523, hsa-mir-4524a, hsa-mir-4525, hsa-mir-4526, hsa-mir-4529, hsa-mir-4530, hsa-mir-4531, hsa-mir-4537, hsa-mir-4538, hsa-mir-4539, hsa-mir-4540, hsa-mir-4632, hsa-mir-4633, hsa-mir-4635, hsa-mir-4639, hsa-mir-4641, hsa-mir-4644, hsa-mir-4645, hsa-mir-4647, hsa-mir-4648, hsa-mir-4649, hsa-mir-4650-1, hsa-mir-4650-2, hsa-mir-4651,
hsa-mir-4653, hsa-mir-4654, hsa-mir-4655, hsa-mir-4657, hsa-mir-4658, hsa-mir-4659a, hsa-mir-4659b, hsa-mir-466, hsa-mir-4663, hsa-mir-4665, hsa-mir-4667, hsa-mir-4668, hsa-mir-4669, hsa-mir-4672, hsa-mir-4676, hsa-mir-4677, hsa-mir-4678, hsa-mir-4680, hsa-mir-4681, hsa-mir-4684, hsa-mir-4685, hsa-mir-4687, hsa-mir-4688, hsa-mir-4690, hsa-mir-4691,
hsa-mir-4695, hsa-mir-4700, hsa-mir-4706, hsa-mir-4708, hsa-mir-4710, hsa-mir-4714, hsa-mir-4721, hsa-mir-4722, hsa-mir-4723, hsa-mir-4724, hsa-mir-4725, hsa-mir-4726, hsa-mir-4727, hsa-mir-4728, hsa-mir-4729, hsa-mir-4730, hsa-mir-4731, hsa-mir-4734, hsa-mir-4735, hsa-mir-4736, hsa-mir-4738, hsa-mir-4741, hsa-mir-4742, hsa-mir-4744, hsa-mir-4745,
hsa-mir-4747, hsa-mir-4748, hsa-mir-4749, hsa-mir-4751, hsa-mir-4753, hsa-mir-4754, hsa-mir-4755, hsa-mir-4756, hsa-mir-4758, hsa-mir-4761, hsa-mir-4762, hsa-mir-4763, hsa-mir-4764, hsa-mir-4765, hsa-mir-4767, hsa-mir-4769, hsa-mir-4771-2, hsa-mir-4772, hsa-mir-4773-1, hsa-mir-4774, hsa-mir-4777, hsa-mir-4779, hsa-mir-4781, hsa-mir-4782, hsa-mir-4784,
hsa-mir-4785, hsa-mir-4786, hsa-mir-4787, hsa-mir-4793, hsa-mir-4796, hsa-mir-4797, hsa-mir-4799, hsa-mir-4800, hsa-mir-4802, hsa-mir-4803, hsa-mir-4804, hsa-mir-484, hsa-mir-486-1, hsa-mir-492, hsa-mir-497, hsa-mir-4999, hsa-mir-499a, hsa-mir-5001, hsa-mir-5003, hsa-mir-5006, hsa-mir-5009, hsa-mir-5010, hsa-mir-503, hsa-mir-5047, hsa-mir-505,
hsa-mir-5087, hsa-mir-5089, hsa-mir-5090, hsa-mir-5091, hsa-mir-5092, hsa-mir-5093, hsa-mir-5094, hsa-mir-5188, hsa-mir-5189, hsa-mir-5190, hsa-mir-5191, hsa-mir-5192, hsa-mir-5193, hsa-mir-5194, hsa-mir-548a-2, hsa-mir-548a-3, hsa-mir-548aa-2, hsa-mir-548ac, hsa-mir-548al, hsa-mir-548aq, hsa-mir-548ar, hsa-mir-548as, hsa-mir-548at, hsa-mir-548au, hsa-mir-548aw,
hsa-mir-548b, hsa-mir-548c, hsa-mir-548d-1, hsa-mir-548e, hsa-mir-548h-2, hsa-mir-548h-3, hsa-mir-548j, hsa-mir-548k, hsa-mir-548o-2, hsa-mir-548s, hsa-mir-548t, hsa-mir-548u, hsa-mir-548v, hsa-mir-548z, hsa-mir-550a-1, hsa-mir-550a-2, hsa-mir-550a-3, hsa-mir-551a, hsa-mir-551b, hsa-mir-554, hsa-mir-555, hsa-mir-558, hsa-mir-5581, hsa-mir-5582, hsa-mir-5584,
hsa-mir-5587, hsa-mir-5589, hsa-mir-559, hsa-mir-562, hsa-mir-564, hsa-mir-568, hsa-mir-5683, hsa-mir-5684, hsa-mir-569, hsa-mir-5690, hsa-mir-5692b, hsa-mir-5692c-2, hsa-mir-5695, hsa-mir-5696, hsa-mir-5697, hsa-mir-5698, hsa-mir-5700, hsa-mir-5702, hsa-mir-5703, hsa-mir-5705, hsa-mir-5706, hsa-mir-571, hsa-mir-572, hsa-mir-576, hsa-mir-578,
hsa-mir-5787, hsa-mir-579, hsa-mir-580, hsa-mir-581, hsa-mir-582, hsa-mir-583, hsa-mir-584, hsa-mir-585, hsa-mir-586, hsa-mir-587, hsa-mir-589, hsa-mir-590, hsa-mir-591, hsa-mir-593, hsa-mir-597, hsa-mir-600, hsa-mir-601, hsa-mir-604, hsa-mir-607, hsa-mir-6070, hsa-mir-6071, hsa-mir-6075, hsa-mir-6077, hsa-mir-6078, hsa-mir-6079,
hsa-mir-6080, hsa-mir-6084, hsa-mir-6089-1, hsa-mir-6089-2, hsa-mir-6090, hsa-mir-610, hsa-mir-612, hsa-mir-6124, hsa-mir-6125, hsa-mir-613, hsa-mir-6132, hsa-mir-6133, hsa-mir-614, hsa-mir-616, hsa-mir-6165, hsa-mir-619, hsa-mir-620, hsa-mir-621, hsa-mir-623, hsa-mir-624, hsa-mir-625, hsa-mir-628, hsa-mir-629, hsa-mir-632, hsa-mir-636,
hsa-mir-637, hsa-mir-638, hsa-mir-639, hsa-mir-640, hsa-mir-641, hsa-mir-644a, hsa-mir-647, hsa-mir-648, hsa-mir-649, hsa-mir-6499, hsa-mir-650, hsa-mir-6501, hsa-mir-6502, hsa-mir-6504, hsa-mir-6505, hsa-mir-6506, hsa-mir-6508, hsa-mir-6509, hsa-mir-6510, hsa-mir-6511a-1, hsa-mir-6511b-1, hsa-mir-6511b-2, hsa-mir-6512, hsa-mir-6513, hsa-mir-6514,
hsa-mir-6515, hsa-mir-6516, hsa-mir-652, hsa-mir-6529, hsa-mir-658, hsa-mir-661, hsa-mir-663a, hsa-mir-664a, hsa-mir-664b, hsa-mir-671, hsa-mir-6716, hsa-mir-6717, hsa-mir-6719, hsa-mir-6726, hsa-mir-6727, hsa-mir-6728, hsa-mir-6730, hsa-mir-6732, hsa-mir-6734, hsa-mir-6735, hsa-mir-6737, hsa-mir-6738, hsa-mir-6739, hsa-mir-6740, hsa-mir-6741,
hsa-mir-6742, hsa-mir-6743, hsa-mir-6744, hsa-mir-6745, hsa-mir-6747, hsa-mir-6748, hsa-mir-6749, hsa-mir-675, hsa-mir-6750, hsa-mir-6752, hsa-mir-6753, hsa-mir-6754, hsa-mir-6755, hsa-mir-6757, hsa-mir-6758, hsa-mir-6759, hsa-mir-6762, hsa-mir-6763, hsa-mir-6764, hsa-mir-6766, hsa-mir-6767, hsa-mir-6768, hsa-mir-6769a, hsa-mir-6769b, hsa-mir-6770-1,
hsa-mir-6770-3, hsa-mir-6771, hsa-mir-6772, hsa-mir-6773, hsa-mir-6775, hsa-mir-6776, hsa-mir-6777, hsa-mir-6778, hsa-mir-6779, hsa-mir-6780a, hsa-mir-6780b, hsa-mir-6781, hsa-mir-6782, hsa-mir-6783, hsa-mir-6785, hsa-mir-6786, hsa-mir-6787, hsa-mir-6789, hsa-mir-6791, hsa-mir-6792, hsa-mir-6793, hsa-mir-6796, hsa-mir-6797, hsa-mir-6800, hsa-mir-6801,
hsa-mir-6802, hsa-mir-6803, hsa-mir-6804, hsa-mir-6805, hsa-mir-6806, hsa-mir-6807, hsa-mir-6808, hsa-mir-6809, hsa-mir-6810, hsa-mir-6811, hsa-mir-6813, hsa-mir-6814, hsa-mir-6815, hsa-mir-6816, hsa-mir-6818, hsa-mir-6819, hsa-mir-6821, hsa-mir-6822, hsa-mir-6823, hsa-mir-6825, hsa-mir-6827, hsa-mir-6828, hsa-mir-6829, hsa-mir-6831, hsa-mir-6832,
hsa-mir-6835, hsa-mir-6836, hsa-mir-6837, hsa-mir-6838, hsa-mir-6840, hsa-mir-6843, hsa-mir-6844, hsa-mir-6845, hsa-mir-6847, hsa-mir-6848, hsa-mir-6849, hsa-mir-6850, hsa-mir-6852, hsa-mir-6853, hsa-mir-6855, hsa-mir-6856, hsa-mir-6859-1, hsa-mir-6859-3, hsa-mir-6860, hsa-mir-6861, hsa-mir-6862-1, hsa-mir-6862-2, hsa-mir-6863, hsa-mir-6864, hsa-mir-6865,
hsa-mir-6866, hsa-mir-6868, hsa-mir-6869, hsa-mir-6870, hsa-mir-6871, hsa-mir-6872, hsa-mir-6874, hsa-mir-6876, hsa-mir-6877, hsa-mir-6878, hsa-mir-6879, hsa-mir-6880, hsa-mir-6881, hsa-mir-6882, hsa-mir-6883, hsa-mir-6884, hsa-mir-6886, hsa-mir-6888, hsa-mir-6889, hsa-mir-6892, hsa-mir-6893, hsa-mir-6894, hsa-mir-6895, hsa-mir-7-1, hsa-mir-708,
hsa-mir-7106, hsa-mir-7108, hsa-mir-7109, hsa-mir-711, hsa-mir-7110, hsa-mir-7111, hsa-mir-7112, hsa-mir-7113, hsa-mir-7114, hsa-mir-7150, hsa-mir-7155, hsa-mir-7156, hsa-mir-7159, hsa-mir-7160, hsa-mir-7162, hsa-mir-718, hsa-mir-744, hsa-mir-759, hsa-mir-760, hsa-mir-761, hsa-mir-762, hsa-mir-765, hsa-mir-766, hsa-mir-7703, hsa-mir-7705,
hsa-mir-7706, hsa-mir-7843, hsa-mir-7844, hsa-mir-7845, hsa-mir-7846, hsa-mir-7847, hsa-mir-7848, hsa-mir-7850, hsa-mir-7852, hsa-mir-7854, hsa-mir-7855, hsa-mir-7974, hsa-mir-7976, hsa-mir-8055, hsa-mir-8057, hsa-mir-8064, hsa-mir-8066, hsa-mir-8067, hsa-mir-8072, hsa-mir-8074, hsa-mir-8075, hsa-mir-8077, hsa-mir-8082, hsa-mir-8085, hsa-mir-8086,
hsa-mir-874, hsa-mir-876, hsa-mir-877, hsa-mir-885, hsa-mir-887, hsa-mir-922, hsa-mir-92a-1, hsa-mir-92b, hsa-mir-93, hsa-mir-936, hsa-mir-937, hsa-mir-938, hsa-mir-939, hsa-mir-940, hsa-mir-941-1, hsa-mir-941-2, hsa-mir-941-3, hsa-mir-941-4, hsa-mir-941-5, hsa-mir-942, hsa-mir-943, hsa-mir-95, hsa-mir-9898, hsa-mir-9983, hsa-mir-9986,
hsa-mir-99a
